Organism: Homo sapiens
Source: Harmonizome dataset GeneRIF Biological Term Annotations
Set type: biological term
Association: gene-biological term associations from literature-supported statements describing functions of genes
Measurement: association by literature curation

Genes (53):
HSPG2, CXCR2, LALBA, F2R, SOD1, KLF4, EPB41, SRGN, VWA1, TNFAIP6, STXBP1, FKBP1A, APP, BRCA2, ITGA2B, CAV3, KCNQ1, TP53, XRCC6, HCN4, DLG1, KCNE1, CFTR, TAP1, SNX1,
ID4, SLC8A1, UBD, BCL2, BRCA1, CMA1, GZMB, CHCHD3, CFD, HBB, AKAP9, CDSN, RUVBL1, F12, KCND3, F7, ITGA3, DMD, STXBP3, RUVBL2, TAP2, GRIN2B, OCLN, ANOS1, HNRNPD,
SCN5A, ITGB3, SERPING1

Set: macromolecular
